PMC9925603-10072 2022 6500 MOESM3 ESM.xlsx-All DE Genes Down Vs Control wi-GeneID
Homo sapiens, Enrichr library Rummagene signatures

Study: PMC9925603
Set type: gene sets mined from supplementary tables of open-access papers
Resource: https://rummagene.com/

Labelled down (50):
ABCA8 ABCC8 AGPAT3 AIMP1 APP ARHGAP23 BIRC6 C2CD2 CHCHD2 CHCHD2P9 CREB3L2 CREB5 CTSH CTTNBP2 DEK DIP2A DOP1B DYRK1A FAM135A FKBP5 HLCS HNRNPR HUNK ITGA6 KCNE1
KLF9 LCT LEMD1 MCM3AP MUC16 NPM2 NUP107 PAX7 PCNT PMM1 POFUT2 RRP1B RWDD2B S100PBP SCAF4 SPARCL1 SPRY3 STBD1 TACO1 TBC1D4 TRNAU1AP TTC3 UBE2G2 URB1 ZFHX2
